# acrofacial dysostosis

Organism: Homo sapiens
Source: DISEASES (Jensen lab), knowledge channel; confidence from 1 to 5

A hetergeneous dysostosis that is characterized by digital dysplasia, downslanted palpebral fissures, deafness and developmental delay, has material basis in mutation to the SF3B4 gene.

Genes annotated directly (3):
- EVC (EvC ciliary complex subunit 1): confidence 5, MedlinePlus
- EVC2 (EvC ciliary complex subunit 2): confidence 5, MedlinePlus
- SF3B4 (splicing factor 3b subunit 4): confidence 5, MedlinePlus

Identifier: DOID:0060379
Parent terms: is a dysostosis
Child terms with annotated genes: Weyers acrofacial dysostosis (2); Nager acrofacial dysostosis (1)
